# Tim17 family (TIMM17)

Organism: Drosophila melanogaster
Source: FlyBase gene groups

Members (6):
CG1724, Tim17a1, Tim17a2, Tim17b, Tim17b1, Tim17b2

Identifier: FBgg0001910
Parent terms: subgroup of Tim17-related family (TIM17RF); subgroup of Tim23 translocase core subunits (TIMM23C)
